GO term: 2-hydroxyacyl-CoA lyase activity
Species: Sus scrofa
Database: Gene Ontology annotations
Description: Catalysis of the reaction: a 2-hydroxy fatty acyl-CoA = a fatty aldehyde + formyl-CoA. The reaction acts on 2-hydroxy-3-methyl-branched fatty acyl-CoA and 2-hydroxy-long-chain fatty acyl-CoA.
Identifier: GO:0106359
Parent terms: is a aldehyde-lyase activity
Aspect: molecular function
Evidence codes: IEA electronic annotation

Genes annotated directly (1):
- HACL1 (2-hydroxyacyl-CoA lyase 1): enables, IEA
